microRNA set: regulation of lipid storage
Species: Homo sapiens
Database: miEAA, miRPathDB GO Biological process mature

microRNAs (7):
hsa-miR-126-3p, hsa-miR-138-5p, hsa-miR-155-5p, hsa-miR-223-3p, hsa-miR-27a-5p, hsa-miR-34a-5p, hsa-miR-9-5p
